Drugs and their targets in the Therapeutic Target Database (DSigDB)
Organism: Homo sapiens

KC-12291: inhibitor of SCN5A
dibucaine: drug s of SCN5A; blocker of SCN5A
CHEMBL432963: inhibitor of SCN5A
prilocaine: drug s of SCN5A; blocker of SCN5A
Mexiletine: drug s of SCN5A; blocker of SCN5A
flecainide: blocker of SCN11A, SCN5A; drug s of SCN5A
proparacaine: drug s of SCN5A; blocker of SCN5A
Besipirdine: inhibitor of SCN5A
CHEMBL107354: inhibitor of SCN5A
HEXYLCAINE: drug s of SCN5A; blocker of SCN5A
Fosphenytoin: drug s of SCN5A; blocker of SCN5A
N-Acetylprocainamide: blocker of SCN5A
Benzonatate: drug s of SCN5A; blocker of SCN5A
dyclonine: drug s of SCN5A; blocker of SCN5A
Tarichatoxin: drug s of SCN5A; blocker of SCN5A
PROCAINAMIDE: drug s of SCN5A; blocker of SCN5A
Enecadin: inhibitor of SCN5A
MEPHENYTOIN: drug s of SCN5A; blocker of SCN5A
MORICIZINE: drug s of SCN5A; blocker of SCN5A
quinidine: drug s of SCN5A; blocker of SCN5A
disopyramide: drug s of SCN5A; blocker of SCN5A
CHEMBL521211: inhibitor of SCN5A, SCN10A
CHEMBL1224519: inhibitor of SCN9A
CHEMBL1224520: inhibitor of SCN9A
CHEMBL1224656: inhibitor of SCN9A
RANOLAZINE: multitarget of SCN9A, SCN10A; drug s of SCN9A, SCN10A; blocker of SCN9A, SCN10A
triamterene: drug s of SCNN1A; blocker of SCNN1A
AMILORIDE: drug s of SCNN1A; blocker of SCNN1A
SECRETIN: drug s of SCTR
Bimosiamose: inhibitor of SELE; drug s of SELE
Beta-Methyl-N-Acetyl-D-Glucosamine: inhibitor of SELE, SELP
NeuAc: inhibitor of SELE, SELP, CES1
2,3,4-TRIHYDROXYBENZOIC ACID: inhibitor of SELP, SELL
purpurogallin: inhibitor of SELP, SELL, BCL2L1
Igmesine hydrochloride: agonist of SIGMAR1; modulator of SERPINA1; drug s of SERPINA1
fluocinonide: drug s of SERPINA6
Ciclesonide: drug s of SERPINA6
prednisolone: drug s of SERPINA6
alclometasone: drug s of SERPINA6
FLUMETHASONE PIVALATE: drug s of SERPINA6
